Organism: Caenorhabditis elegans
Source: WormEnrichr library GO Biological Process AutoRIF Predicted zscore
Set type: genes predicted for the term from their co-expression with genes already linked to it

Genes (200):
gbb-2, dop-2, T13H5.1, Y54G2A.26, pdfr-1, ncr-1, marc-5, daf-5, unc-36, lin-59, nep-21, gpa-7, T12A7.2, unc-13, H10E21.5, tom-1, igeg-1, xbx-5, amt-3, lgc-39, frm-8, sma-9, cpna-5, twk-17, lgc-56,
olrn-1, unc-9, frpr-19, unc-79, jac-1, pde-3, sipa-1, unc-2, unc-80, C34F6.10, jip-1, abts-3, dkf-2, C26D10.6, mrp-1, dmsr-1, rbf-1, nhr-88, shl-1, cfi-1, arcp-1, gpcp-1, cha-1, B0546.3, slo-2,
ilcr-1, qui-1, aex-3, unc-10, unc-14, dgk-5, klp-4, gbb-1, gpa-3, pef-1, mnk-1, trp-2, nhr-157, B0198.3, T04C9.1, ZK1307.7, prhg-1, daf-4, nlp-14, eat-6, syd-1, gar-2, zfh-2, aat-5, kcnl-3,
F28C1.3, par-1, T28D6.5, nep-11, lec-3, srr-4, tba-5, nep-26, nkb-1, nca-2, seb-3, F32B5.7, unc-53, ncx-4, ptp-1, C03H5.6, glt-4, lin-2, unc-7, trk-1, bug-1, F46G10.2, nhr-45, hda-4, glb-24,
ckk-1, mgl-2, glb-25, dgk-3, rbc-1, toe-4, gfrl-1, nrsn-1, hif-1, wdfy-3, mfsd-6, lin-14, mig-39, tbc-14, tent-5, eat-4, rimb-1, dnbp-1, egl-4, kin-1, kcnl-1, nrx-1, rpi-2, rgs-6, lim-9,
tub-2, nlp-8, F10E7.9, pde-4, acr-5, gap-1, exc-7, mca-3, grk-2, F20D6.8, egl-19, akap-1, cebp-1, K09E9.4, ZK470.2, zfp-1, pitp-1, plc-1, Y43F8C.3, F54G2.1, mgl-3, tyra-3, egl-8, kvs-3, cdka-1,
ace-2, Y71G10AR.4, K05F1.6, kcc-2, F28E10.1, mpz-1, mef-2, pde-1, camt-1, cab-1, DH11.5, unc-73, fmil-1, dgk-1, tbc-8, vhp-1, egl-2, dlk-1, ckr-2, ida-1, srsy-2, clh-2, F54C9.7, jph-1, F53C3.5,
ptl-1, ptp-3, glc-3, zoo-1, nlg-1, F21D12.3, K02A6.3, egl-10, ceh-18, dmsr-8, pde-6, slo-1, unc-18, unc-104, exp-2, dyn-1, lev-10, pll-1, tpa-1, unc-103, tax-6, dop-5, unc-16, F32B5.6, twk-2

Set: hydrogen peroxide catabolic process (GO:0042744)
